# Erythromycin

Organism: Homo sapiens
Source: Harmonizome dataset HMDB Metabolites of Enzymes
Set type: metabolite
Association: protein-metabolite associations by manual literature curation
Measurement: association by literature curation

Any of several wide-spectrum macrolide antibiotics obtained from actinomycete Saccharopolyspora erythraea (formerly known as Streptomyces erythraeus). (Chemical Entities of Biological Interest Ontology, CHEBI_48923)

Genes (8):
CYP3A7, CYP3A4, CYP1A2, SLC22A7, SLCO1A2, ABCC1, ABCB1, CYP3A5

Link: http://www.hmdb.ca/metabolites/HMDB14344
